Organism: Sus scrofa
Source: Gene Ontology annotations
Aspect: biological process
Evidence codes: IEA electronic annotation

Genes annotated directly (3):
- ISL1 (ISL LIM homeobox 1): involved in, IEA
- TBX18 (T-box transcription factor 18): involved in, IEA
- SHOX2 (SHOX homeobox 2): involved in, IEA

GO term: sinoatrial node cell development
The process whose specific outcome is the progression of a sinoatrial (SA) node cell over time, from its formation to the mature state. SA node cells are pacemaker cells that are found in the sinoatrial node.
Identifier: GO:0060931
Synonyms: SA node cell development; SAN cell development
Parent terms: is a cardiac pacemaker cell development; part of sinoatrial node cell differentiation
